Organism: Homo sapiens
Source: ChEA3, ENCODE ChIP-seq library
Content: genes bound by the factor in one ENCODE ChIP-seq experiment

Putative targets (2486):
AAGAB, AARS1, AATF, ABCA1, ABCA11P, ABCA17P, ABCA7, ABCB6, ABHD17B, ABHD4, ABHD8, ABRAXAS2, ABT1, ACAD9, ACAP2, ACCS, ACLY, ACOT13, ACOT8, ACOX1, ACP1, ACSL3, ACTG1, ACTN2, ACTR1B,
ACTR3B, ACY1, ADAM10, ADAMTS6, ADAR, ADAT3, ADCK1, ADD1, ADHFE1, ADNP2, ADPGK, AEN, AFF4, AFG1L, AGA, AGPAT4, AGTRAP, AIMP2, AK9, AKAP1, AKAP10, AKAP9, AKIRIN1, AKR1A1, AKR1E2,
AKR7A2, AKT1S1, ALCAM, ALDH18A1, ALDH1B1, ALDH3A2, ALDH3B1, ALDH4A1, ALG1, ALG10B, ALG2, ALG3, ALG8, ALKBH2, ALKBH4, ALS2, AMDHD1, AMDHD2, AMIGO3, AMN1, AMPD2, AMZ2, ANAPC13, ANAPC2, ANGEL1,
ANK2, ANKHD1, ANKHD1-EIF4EBP3, ANKRA2, ANKRD12, ANKRD37, ANKRD49, ANKRD55, ANKS1A, ANKS3, ANKZF1, ANLN, ANO6, ANXA4, ANXA6, ANXA7, AP1B1, AP1S2, AP2A2, AP2S1, AP3D1, AP4M1, AP5M1, AP5Z1, APBA1,
APBB3, APEX1, APLN, APOL6, APRT, AQP5, ARAP1, ARF3, ARF4, ARF6, ARFGAP1, ARFGEF2, ARFRP1, ARHGAP12, ARHGDIA, ARHGEF10, ARHGEF18, ARHGEF3, ARL2, ARL2-SNX15, ARL3, ARL4A, ARL5A, ARL6IP5, ARL8B,
ARMC1, ARMC8, ARMC9, ARMCX1, ARMCX2, ARMCX3, ARMCX6, ARPC1A, ARPC5, ARRDC2, ARSK, ARX, ASPM, ASPSCR1, ASXL2, ATF1, ATF4, ATF6B, ATF7IP, ATG14, ATG16L1, ATG5, ATG9A, ATIC, ATP10D,
ATP1A1, ATP5F1D, ATP5MC1, ATP5ME, ATP5PD, ATP6AP1, ATP6AP2, ATP6V0A1, ATP6V0B, ATP6V0C, ATP6V0D1, ATP6V0E1, ATP6V0E2, ATP6V1B2, ATP6V1C1, ATP6V1E1, ATP6V1G1, ATP6V1H, ATP7A, ATPAF2, ATR, ATXN1L, ATXN2, ATXN3, AURKAIP1,
AVL9, AZI2, AZIN1, B2M, B3GALNT2, B3GALT2, B3GALT6, B3GAT3, B3GNT9, BABAM2, BAG4, BATF2, BAX, BCAN, BCAS2, BCAS3, BCKDHB, BCL2L2, BCL2L2-PABPN1, BCL6, BCL9, BDP1, BEND6, BEX1, BEX2,
BEX3, BEX4, BFAR, BHLHE41, BIRC5, BIRC6, BIVM, BLOC1S1, BLOC1S3, BLOC1S6, BLTP2, BMI1, BNIP1, BNIP3L, BOD1L1, BOLA1, BPNT1, BPTF, BRCA2, BRF2, BRI3, BRWD1, BTBD3, BTBD7, BTF3L4,
BTG1, BUB1B, BUB3, BUD23, BUD31, C1QTNF2, CA5B, CA5BP1, CACNA1B, CACYBP, CAD, CAHM, CALCOCO1, CALCOCO2, CALM1, CALR3, CALU, CAMTA1, CAMTA2, CANX, CAP1, CAPN10, CAPN7, CAPZA2, CARMN,
CARS1, CATSPERD, CATSPERG, CBR1, CBX1, CBX6, CC2D1B, CCAR1, CCDC124, CCDC126, CCDC167, CCDC169, CCDC169-SOHLH2, CCDC180, CCDC40, CCDC43, CCDC47, CCDC61, CCDC69, CCDC7, CCDC85C, CCDC86, CCDC9, CCN1, CCNB1,
CCNB2, CCND3, CCNDBP1, CCNG2, CCNT1, CCNYL1, CD164, CD2BP2, CD320, CD46, CD63, CD68, CDC16, CDC25C, CDC26, CDC42, CDC42EP4, CDC50A, CDH15, CDK20, CDK4, CDK5RAP1, CDK5RAP2, CDK7, CDK9,
CDKL2, CDKN1B, CDKN2B-AS1, CDT1, CDV3, CELSR3, CENPC, CENPE, CENPM, CENPP, CEP104, CEP126, CEP131, CEP162, CEP20, CEP295, CEP55, CEP63, CERS5, CERS6, CES2, CFAP144, CFAP57, CFAP97, CFDP1,
CFL2, CGN, CGREF1, CGRRF1, CHAF1A, CHAMP1, CHCHD1, CHCHD2, CHCHD3, CHD2, CHD6, CHEK2, CHFR, CHIC1, CHIC2, CHM, CHMP2B, CHMP4A, CHRNA7, CHSY1, CHTF18, CHTF8, CIAO1, CIAO2A, CIAO2B,
CIAO3, CIPC, CISD1, CISD2, CKAP5, CLCF1, CLCN4, CLCN5, CLCN6, CLCN7, CLEC16A, CLIP4, CLK1, CLK2, CLK4, CLN3, CLN5, CLN6, CLN8, CLP1, CLPB, CLPP, CLSTN3, CLTA, CLTC,
CLUH, CMTR2, CNBP, CNDP2, CNPPD1, CNPY2, CNRIP1, CNST, CNTLN, CNTROB, COA4, COA5, COA7, COASY, COG2, COG8, COIL, COL6A4P1, COMMD1, COMMD3, COMMD3-BMI1, COMMD4, COMMD8, COMMD9, COMTD1,
COPS3, COPS6, COPS7A, COPZ1, COQ4, COQ7, COQ8A, CORO7, CORO7-PAM16, COX11, COX18, COX4I1, COX5A, COX7A2, CPAP, CPE, CPSF1, CPSF7, CPVL, CRB3, CREB3L4, CREBL2, CREM, CRISPLD1, CRLF3,
CROCC, CRTC2, CRY1, CSAG1, CSDE1, CSNK1G1, CSRNP2, CSTB, CTCF, CTF1, CTIF, CTNNB1, CTNS, CTSB, CTSC, CTSD, CTSF, CTU2, CUL4A, CUTA, CWC25, CYB561, CYB5A, CYB5R5, CYBA,
CYBRD1, CYP4V2, CYP51A1, CYTH3, D2HGDH, DAAM1, DACH1, DAD1, DAZAP2, DBF4, DBI, DCAF10, DCAF11, DCAF13, DCAF4, DCAF5, DCK, DCP1A, DCP1B, DCTN4, DCTN5, DCTPP1, DDB1, DDB2, DDHD1,
DDIT3, DDX1, DDX18, DDX20, DDX23, DDX25, DDX3X, DDX51, DDX54, DDX55, DEF8, DEGS1, DENND4A, DENND6A, DEPDC1, DEPDC4, DEPDC7, DEPTOR, DERL1, DESI2, DFFA, DFFB, DGCR6, DHDDS, DHPS,
DHRS13, DHX30, DHX33, DHX35, DHX36, DHX37, DHX38, DHX40, DHX58, DIAPH1, DIAPH2, DIDO1, DIMT1, DIP2B, DIRC3, DIS3L2, DKKL1, DLST, DLX2, DMAC2L, DNA2, DNAAF1, DNAAF19, DNAAF5, DNAH14,
DNAH7, DNAI2, DNAI4, DNAJB12, DNAJB5, DNAJB6, DNAJB9, DNAJC12, DNAJC13, DNAJC16, DNAJC17, DNAJC18, DNAJC2, DNAJC27, DNAJC27-AS1, DNAJC30, DNAJC7, DNAJC8, DNAJC9, DNASE1L1, DNASE2, DNLZ, DNM1L, DNMT1, DNMT3A,
DOCK1, DOCK11, DOCK4, DOHH, DOK5, DOLK, DPAGT1, DPH2, DPP7, DPP9, DPY19L2, DPY19L2P2, DPY19L4, DRC3, DRC4, DRC9, DRG2, DSTYK, DTNA, DTWD1, DTX3, DUSP1, DUSP23, DUSP5, DVL2,
DXO, DYM, DYNC1I2, DYNC2H1, DYNC2I1, DYNC2LI1, DYRK1B, DZIP1, E2F4, E2F6, EARS2, EBP, ECE2, ECH1, EEF1B2, EEF2, EEF2K, EFCAB10, EFTUD2, EGLN2, EGR1, EI24, EIF1B, EIF1B-AS1, EIF2AK1,
EIF2AK2, EIF2B1, EIF2B3, EIF2B4, EIF2D, EIF3A, EIF3F, EIF3K, EIF4A1, EIF4A3, EIF4B, EIF4E2, EIF4EBP3, EIF4G1, EIF4H, EIF5A2, EIPR1, ELAC2, ELK1, ELOVL4, ELP3, EMC2, EMC8, EMC9, EME1,
EME2, EML4, ENC1, ENGASE, ENO1-AS1, ENO2, ENOPH1, ENOSF1, ENOX2, ENTPD3-AS1, ENTPD6, EPB41, EPG5, EPHX2, EPOR, ERAL1, ERCC5, ERCC6, ERCC6L, ERI1, ERI3, ERICH1, ERLIN1, ERLIN2, ERMP1,
ERO1B, ERP29, ESD, ESF1, ESYT2, ETF1, ETFA, ETNK1, ETV1, ETV3, EWSR1, EXD2, EXOC1, EXOC5, EXOSC1, EXOSC3, EXOSC5, EXOSC7, FAABTP, FADD, FADS1, FAF1, FAHD1, FAM114A2, FAM117A,
FAM120B, FAM131A, FAM13A, FAM162A, FAM167B, FAM168B, FAM171B, FAM174B, FAM180A, FAM193B, FAM234A, FAM3C, FAM47E, FAM50A, FANCC, FANCI, FARSA, FASN, FASTK, FASTKD1, FASTKD3, FASTKD4, FASTKD5, FBXL15, FBXL2,
FBXL5, FBXO10, FBXO24, FBXO25, FBXO31, FBXO32, FBXO33, FBXO34, FBXW9, FDPS, FDX2, FDXR, FEN1, FGF22, FGFR2, FGGY, FH, FHIT, FIBP, FIG4, FIP1L1, FITM2, FKBP15, FKBP2, FLAD1,
FLVCR1, FLVCR1-DT, FLVCR2, FLYWCH1, FMR1, FNDC3B, FNIP1, FNIP2, FOXK1, FOXM1, FOXRED1, FOXRED2, FRA10AC1, FSCN1, FTH1, FTL, FTO, FUBP3, FUCA2, FUNDC2, FUZ, FZD1, G6PC3, GAA, GADD45A,
GADD45B, GAK, GALNS, GALNT11, GALNT14, GALT, GANAB, GAREM2, GAS2L3, GAS5, GATA4, GATAD1, GATB, GATD1, GBA1LP, GCAT, GCLC, GCN1, GDAP1L1, GDAP2, GEM, GEMIN6, GEMIN7, GEMIN8, GET3,
GET4, GFM1, GGA2, GGACT, GIGYF2, GIMAP2, GIT2, GK, GLA, GLB1, GLOD4, GLYR1, GMFB, GMNN, GMPPA, GNA13, GNAI3, GNB1L, GNB2, GNL2, GNPDA1, GNPDA2, GNPTG, GNS, GOLGA5,
GOPC, GORAB, GOSR1, GOSR2, GPALPP1, GPAM, GPAT4, GPATCH3, GPATCH4, GPD1, GPD1L, GPNMB, GPR137B, GPR176, GPR180, GPRASP3, GPSM2, GPX1, GPX4, GRB2, GRINA, GRK4, GRN, GSTM2, GSTO2,
GSX2, GTF2A1, GTF2B, GTF2F2, GTF2H1, GTF3A, GTF3C2, GTF3C3, GTF3C6, GUF1, GUK1, GUSB, GUSBP11, GYG1, H2AZ2, H4C2, HACD1, HACD2, HACE1, HACL2, HAGH, HAS2-AS1, HAS3, HAT1, HAUS8,
HBP1, HCCS, HCFC1R1, HCFC2, HDAC5, HDLBP, HEATR1, HEATR3, HEATR5A, HEATR5B, HECTD3, HELB, HELQ, HERC4, HERC5, HERPUD1, HERPUD2, HES1, HES6, HEXA, HEXB, HHAT, HIBADH, HIF1A, HIGD1A,
HINFP, HINT3, HIRA, HLA-E, HLF, HLX, HM13, HMGB2, HMGCL, HMGN2, HMGN3, HMGXB3, HMGXB4, HMOX1, HMOX2, HNRNPA3, HNRNPD, HNRNPH2, HNRNPM, HNRNPUL1, HOGA1, HOTAIRM1, HOXA1, HOXA11, HOXA4,
HOXA6, HOXA7, HOXA9, HOXB4, HOXB6, HOXB7, HOXC10, HOXC11, HOXC13, HOXC4, HOXC5, HOXC6, HOXC9, HOXD1, HOXD10, HOXD9, HPD, HPDL, HPS1, HPS3, HPS4, HPS5, HRH1, HS1BP3, HS3ST3A1,
HSD11B1L, HSD17B10, HSDL1, HSF2, HSF2BP, HSPA2, HSPA9, HSPBAP1, HUS1, HYI, IARS1, IBA57, ICA1, ID1, ID2, IDUA, IER5, IFFO1, IFI35, IFIT3, IFNAR1, IFNLR1, IFRD2, IFT140, IFT38,
IGF2R, IGHMBP2, IKBKB, IKZF3, ILF3, ILKAP, IMP3, INF2, INO80C, INPP5B, INSIG1, INTS1, INTS6, INTS6L, INTS9, INTU, IP6K1, IP6K3, IPO13, IPO4, IPPK, IQCH, IRAG1-AS1, IRAK3, IRF3,
IRF9, ISG20, ISOC2, ITPR1, IVNS1ABP, JMJD4, JMY, JPT2, JSRP1, JUNB, KAT2A, KAT5, KAT7, KAT8, KBTBD4, KCNG1, KCNG3, KCNH4, KCNK5, KCTD5, KCTD7, KCTD9, KDELR2, KDM1A, KDM1B,
KDM2B, KDM4C, KDM5B, KDM6A, KGD4, KHDRBS1, KIAA0513, KIAA0586, KIAA1143, KIDINS220, KIF11, KIF15, KIF9-AS1, KLF12, KLF15, KLF3, KLF6, KLHDC3, KLHDC4, KLHL12, KLHL22, KLHL24, KLHL9, KLLN, KPNA3,
KPNB1, KRR1, KXD1, KYAT3, L2HGDH, LACTB2, LAMP1, LAMTOR1, LAMTOR2, LAMTOR3, LAP3, LAPTM4B, LARS1, LATS2, LCORL, LDHA, LEMD2, LETM1, LGALS3BP, LGALS8-AS1, LIG3, LIN28B, LIN52, LIN54, LINC00226,
LINC02381, LIPG, LIPT1, LITATS1, LMAN1, LMAN2L, LMBRD2, LMLN, LMTK2, LNPK, LONP1, LONRF3, LRIG3, LRPPRC, LRRC2, LRRC27, LRRC46, LRRC47, LRRC58, LRRC8B, LRRC8D, LRRN1, LRWD1, LSG1, LSM10,
LSM3, LSS, LTN1, LTV1, LYAR, LYPLAL1, LYSMD1, LYSMD3, LYSMD4, LZTFL1, LZTS2, M6PR, MACROD1, MAD1L1, MAFF, MAFG, MAGEA12, MAN1A1, MANBA, MAP1LC3B, MAP2K1, MAP4K5, MAP9, MAPK1, MAPK12,
MAPK3, MAPRE1, MAPRE2, MARCHF8, MARS1, MARS2, MAST3, MAT2A, MAVS, MBD5, MBLAC1, MBTPS1, MBTPS2, MCCC1, MCCC2, MCM10, MCM2, MCMBP, MCOLN1, MCPH1, MCRIP1, MCUR1, MDC1, MDH2, MDN1,
MECR, MED15, MED21, MED23, MED28, MED4, MEGF9, METAP1D, METTL1, METTL13, METTL8, MFAP1, MFAP3, MFHAS1, MFSD1, MGA, MGAT2, MIB2, MICU1, MIEF1, MIEF2, MIEN1, MIER1, MILIP, MIMS1,
MINDY2, MIOS, MIPEP, MIR1292, MIR1538, MIR1539, MIR22HG, MIR2861, MIR3120, MIR3175, MIR3178, MIR3180-4, MIR320A, MIR3917, MIR3928, MIR4470, MIR4519, MIR4522, MIR4741, MIR484, MIR564, MIR611, MIR632, MIR663A, MITD1,
MIX23, MLF1, MLPH, MLX, MMAA, MMACHC, MMS19, MNT, MOB3C, MOCS1, MON2, MORC2-AS1, MORN1, MOSPD2, MPC1, MPI, MPND, MPV17, MRM1, MRM2, MRM3, MRPL10, MRPL12, MRPL14, MRPL15,
MRPL20, MRPL21, MRPL27, MRPL30, MRPL33, MRPL34, MRPL36, MRPL38, MRPL40, MRPL44, MRPL45, MRPL45P2, MRPL52, MRPL55, MRPL58, MRPS11, MRPS12, MRPS14, MRPS15, MRPS17, MRPS18C, MRPS22, MRPS23, MRPS24, MRPS27,
MRPS28, MRPS33, MRPS34, MTCH1, MTCH2, MTDH, MTERF2, MTERF3, MTERF4, MTF1, MTFP1, MTFR1, MTG1, MTHFD2, MTHFR, MTM1, MTMR14, MTMR8, MTRR, MTSS2, MTUS1, MTX1, MTX3, MUL1, MUTYH,
MXD3, MYBBP1A, MYL12A, MYL6B, MYO19, MYO9A, MYSM1, MZF1, MZT1, N4BP2L1, NAA15, NAA16, NAA38, NAA40, NABP1, NABP2, NAGLU, NAGPA, NANP, NAP1L4, NAP1L5, NAPA, NARF, NAT10, NCAPH,
NCBP2, NCK1, NCKAP1, NCKIPSD, NCOA3, NCOA5, NCOA6, NDC1, NDE1, NDST2, NDUFA12, NDUFA7, NDUFA9, NDUFAB1, NDUFB1, NDUFB7, NDUFB8, NDUFS1, NDUFS3, NDUFS7, NDUFV1, NDUFV2, NEAT1, NECAP2, NEIL2,
NEK10, NEMP1, NEU1, NEURL2, NEUROD1, NF2, NFAT5, NFATC3, NFIL3, NFKBIB, NFX1, NHLRC1, NHP2, NICN1, NIFK, NISCH, NKAIN1, NKIRAS1, NKIRAS2, NLE1, NLN, NLRP1, NME1, NME1-NME2, NMRAL1,
NOA1, NOC3L, NOC4L, NOL10, NOL6, NOL8, NOLC1, NOM1, NOP10, NOP14, NOP16, NOP56, NPC2, NPL, NPLOC4, NPM1, NPRL3, NPTN, NPTX2, NPY1R, NR1D2, NR2C2AP, NR3C2, NR6A1, NRAS,
NRBF2, NRDC, NRF1, NSMCE2, NSMCE3, NSMF, NSRP1, NT5DC3, NT5M, NTAQ1, NTHL1, NTMT1, NUAK2, NUCLEOLIN, NUDCD1, NUDCD3, NUDT1, NUDT14, NUDT9, NUFIP1, NUP133, NUP188, NUP42, NUP50, NUP54,
OCEL1, OCIAD1, ODAD3, ODF2, OGA, OGDHL, OLMALINC, OPRD1, OPTN, ORAI1, ORAI2, ORAI3, ORC5, OS9, OSBP2, OSBPL1A, OSBPL8, OSGEP, OSGIN1, OSTM1, OTUB2, OTUD3, OTUD5, OTULIN, PACC1,
PAFAH1B3, PAG1, PAK1IP1, PAK2, PALB2, PAN2, PANK3, PARL, PBXIP1, PCBP1-AS1, PCCA, PCED1A, PCF11, PCGF2, PCID2, PCLO, PCM1, PCNT, PCOTH, PCYT1A, PCYT2, PDCD4, PDCD6, PDCD6IP, PDCL3,
PDE12, PDHB, PDIA4, PDIA6, PDK3, PDX1, PDXDC2P, PEBP1, PECR, PEMT, PEPD, PER1, PES1, PET117, PEX11G, PEX14, PEX7, PFAS, PFDN4, PFKFB2, PGAM2, PGAP6, PGBD4, PHC3, PHETA1,
PHF13, PHF20, PHF20L1, PHF6, PHKG2, PHTF2, PI4KA, PIAS2, PIAS4, PIGA, PIGG, PIGP, PIGR, PIGW, PIGY, PIKFYVE, PIM2, PIP4K2C, PIP4P1, PIP5K1A, PITPNA, PKIA, PKMYT1, PKN1, PKN2,
PKNOX1, PLA2G4C, PLA2G6, PLBD2, PLCG2, PLCXD2, PLD3, PLD6, PLEKHA6, PLEKHA8, PLEKHA8P1, PLEKHH3, PLIN2, PLPP2, PLTP, PMFBP1, PNKD, PNMA3, PNPO, PNPT1, POC1A, POFUT4, POGK, POGLUT1, POGLUT2,
POLDIP2, POLE3, POLH, POLI, POLR1C, POLR1E, POLR1F, POLR2B, POLR2D, POLR3A, POLR3C, POLR3D, POLR3E, POLR3H, POM121, POM121C, POP1, POP7, POR, POT1, PPAN, PPAN-P2RY11, PPARGC1A, PPCDC, PPFIBP1,
PPFIBP2, PPIB, PPIL4, PPOX, PPP1CB, PPP1R13L, PPP1R35, PPP1R3B, PPP1R3C, PPP2R3B, PPP2R3C, PPP2R5E, PPP6C, PPT1, PRAF2, PRC1, PRDM1, PRDM10-DT, PREB, PRELID1, PRELID3A, PRIM1, PRKAR1A, PRKAR1B, PRKAR2B,
PRKCSH, PRMT1, PRMT3, PRMT7, PRMT9, PRORP, PRPF3, PRPF4, PRPF6, PRPSAP1, PRPSAP2, PRR13, PRRC2C, PSAP, PSMA2, PSMA4, PSMC2, PSMD12, PSMD4, PSMD9, PSME3IP1, PSMG1, PSMG3, PSMG3-AS1, PSPH,
PTBP1, PTCD1, PTCH1, PTDSS1, PTEN, PTGES2, PTGS2, PTPDC1, PTPN23, PTPRG, PTPRS, PTRH2, PTTG1IP, PUM3, PUS1, PUS7, PWP2, PXK, PYCR2, QSOX1, QSOX2, QTRT1, QTRT2, RAB11FIP1, RAB21,
RAB22A, RAB24, RAB29, RAB31, RAB32, RAB39A, RAB3GAP2, RAB3IL1, RAB5A, RAB5B, RAB7A, RABEP1, RABGEF1, RABL3, RACGAP1, RAD23A, RAD50, RAD51, RAD51AP1, RAD51D, RAD54L, RAD9A, RADIL, RAET1K, RAF1,
RAI14, RALA, RAMP2, RANBP10, RANBP2, RANGRF, RAP1GAP, RAPGEF3, RAPGEF6, RARG, RASAL2, RASAL3, RASGRP1, RB1CC1, RBBP4, RBBP6, RBBP8, RBM15B, RBM18, RBM19, RBM28, RBM43, RBM5, RBMXL1, RBSN,
RBX1, RC3H2, RCAN1, RCBTB1, RCC2, RCCD1, RCHY1, RCL1, RDH14, RECQL5, RELB, RELL1, RELL2, REPIN1, REREP3, RETREG2, RETSAT, REXO2, REXO4, RFC2, RFESD, RGL1, RGS5, RGS7, RGS9BP,
RHBDD1, RHBDD2, RHCG, RHEB, RHEBL1, RHOA, RIDA, RIF1, RIOK1, RLF, RMDN1, RMDN3, RMND1, RMND5B, RNASEK, RNASET2, RNF103-CHMP3, RNF115, RNF126, RNF130, RNF141, RNF146, RNF166, RNF181, RNF185,
RNF19A, RNF19B, RNF20, RNF213, RNF44, RNF7, RNFT2, RNH1, RNMT, RPA1, RPA2, RPAP3, RPF2, RPGRIP1L, RPIA, RPL10, RPL13A, RPL13AP5, RPL14, RPL19, RPL22, RPL22L1, RPL23, RPL24, RPL35,
RPL36AL, RPL39L, RPL5, RPL7L1, RPLP1, RPLP2, RPN1, RPN2, RPP14, RPP30, RPPH1, RPS14, RPS15, RPS21, RPS28, RPS3A, RPS5, RPS6, RPS6KB2, RPS7, RPS9, RPUSD3, RPUSD4, RRAGB, RRAGC,
RREB1, RRP1, RRP12, RRP15, RRP1B, RRS1, RSAD1, RSBN1, RSL1D1, RSPRY1, RTL8C, RUFY1, RUFY3, RUNX1, RUSC1-AS1, S100A6, S100PBP, SACK1G, SAE1, SAMM50, SAP30BP, SAP30L, SAP30L-AS1, SARS1, SART1,
SASH1, SAT2, SBNO2, SC5D, SCAF1, SCAMP3, SCAMP4, SCAP, SCARB2, SCFD1, SCFD2, SCHIP1, SCLT1, SCLY, SCNM1, SCPEP1, SDAD1, SDCBP, SDF4, SDHAF2, SDHB, SDHC, SDHD, SDR39U1, SEC11C,
SEC14L1, SEC23IP, SEC31A, SEC61A2, SECISBP2, SECISBP2L, SELENOS, SELENOW, SEMA6A, SEPHS2, SEPTIN2, SEPTIN7P2, SEPTIN7P9, SERAC1, SERBP1, SERGEF, SETD6, SETMAR, SF3A3, SF3B1, SFXN2, SGMS1, SGO1, SGSH, SGSM3,
SGTA, SGTB, SH3BGR, SH3GL1, SHMT1, SIAH2, SIGMAR1, SIL1, SIPA1L3, SIRAL1, SIRT1, SIRT2, SIRT4, SKAP2, SKIC3, SLC11A2, SLC12A2-DT, SLC12A7, SLC15A4, SLC16A1, SLC1A5, SLC20A1, SLC25A1, SLC25A13, SLC25A16,
SLC25A29, SLC25A32, SLC25A33, SLC25A36, SLC25A37, SLC25A38, SLC25A39, SLC25A40, SLC25A42, SLC25A44, SLC25A46, SLC25A5, SLC25A51, SLC25A6, SLC26A11, SLC26A2, SLC2A13, SLC2A6, SLC30A6, SLC31A2, SLC33A1, SLC35A2, SLC35A4, SLC35A5, SLC35B2,
SLC35D4, SLC35E3, SLC36A1, SLC37A3, SLC37A4, SLC38A12, SLC38A7, SLC39A1, SLC39A11, SLC39A13, SLC3A2, SLC43A1, SLC4A1AP, SLC4A2, SLC60A2, SLC66A1, SLC68A1, SLC6A15, SLC7A5P1, SLC7A5P2, SLC7A6OS, SLC9A5, SLC9A8, SMC3, SMCR8,
SMG1, SMG8, SMNDC1, SMPD1, SMYD4, SNAI3, SNAP29, SNHG1, SNHG12, SNHG15, SNHG20, SNHG7, SNIP1, SNORA50C, SNORD104, SNRNP48, SNRPA, SNRPB, SNRPC, SNRPE, SNRPF, SNX1, SNX11, SNX13, SNX16,
SNX17, SNX2, SNX3, SNX30, SNX5, SNX8, SOAT1, SOCS3, SOCS4, SOCS5, SOD1, SOX2, SOX4, SPART-AS1, SPATA12, SPATA20, SPATA4, SPCS2, SPDYA, SPG11, SPG21, SPNS1, SPNS2, SPOCD1, SPPL3,
SPRY1, SPRYD4, SPTLC1, SPTLC2, SQLE, SRBD1, SRD5A3, SRFBP1, SRM, SRP14, SRP19, SRP68, SRPK1, SRPRA, SRRD, SRRM1, SRSF3, SRSF6, SRSF7, SS18, SSBP1, SSNA1, SSR1, SSR3, ST13,
ST3GAL1, ST3GAL5, ST6GALNAC3, ST7-AS1, STAG3L4, STAMBP, STARD10, STARD13, STAT1, STIM2, STK10, STK17B, STK25, STK4, STMN1, STOM, STOML1, STRBP, STT3A, STX12, STX16, STX16-NPEPL1, STX17, STX5, STX6,
STX8, STXBP4, SUB1, SUGT1P3, SUMF1, SUMO3, SUPT16H, SUPT5H, SUPV3L1, SUV39H2, SVOP, SWAP70, SWI5, SYCE2, SYMPK, SYN1, SYNGR2, SYNPO2, SYNRG, SYPL2, SYT13, SYT14, TAC1, TACO1, TADA1,
TAF1, TAF10, TAF12, TAF1C, TAF5, TAF5L, TAF6L, TAF8, TAFA4, TARS1, TASP1, TBC1D12, TBC1D13, TBC1D15, TBC1D17, TBC1D20, TBC1D23, TBC1D5, TBC1D8, TBCA, TBCB, TBCCD1, TBCD, TBCEL, TBK1,
TBKBP1, TCEAL1, TCEAL3, TCEAL4, TCEAL5, TCEAL7, TCEAL8, TCEAL9, TCEANC, TCN2, TCOF1, TCTA, TDG, TDP1, TEF, TEKT4P2, TEN1, TEN1-CDK3, TENT5A, TENT5B, TERF2, TESK2, TEX10, TFAP4, TFB2M,
TFCP2, TGFB2, TGFBRAP1, THAP5, THAP6, THAP9, THEM4, THNSL1, THOC1, THOC6, THRAP3, THUMPD2, THUMPD3, TIMELESS, TIMM10, TIMM13, TIMM17A, TIMM44, TIMM8A, TIMM8B, TIMM9, TIMMDC1, TINF2, TJAP1, TK1,
TKFC, TLE3, TLE6, TM7SF3, TM9SF3, TM9SF4, TMED1, TMED10, TMED7, TMED7-TICAM2, TMEFF2, TMEM101, TMEM102, TMEM108, TMEM115, TMEM120A, TMEM120B, TMEM126A, TMEM126B, TMEM127, TMEM131, TMEM132A, TMEM134, TMEM135, TMEM147,
TMEM14C, TMEM150A, TMEM158, TMEM165, TMEM167A, TMEM169, TMEM17, TMEM170A, TMEM185B, TMEM186, TMEM219, TMEM232, TMEM25, TMEM41B, TMEM42, TMEM50B, TMEM59, TMEM60, TMEM67, TMEM87A, TMEM97, TMEM9B, TMUB1, TNFAIP1, TNFAIP3,
TNFRSF21, TNKS2, TNPO2, TOB1, TOGARAM1, TOLLIP, TOMM20, TOMM5, TOP1, TOP3A, TOP3B, TOR1A, TOR1AIP1, TOR1AIP2, TOR2A, TOR3A, TOX4, TP53, TP53INP1, TP53TG1, TPD52, TPD52L2, TPP1, TPP2, TPPP3,
TPRG1L, TPRKB, TRA2A, TRAF3IP2-AS1, TRAF5, TRAP1, TRAPPC2L, TRAPPC3, TRAPPC8, TRIM11, TRIM25, TRIM37, TRIM55, TRIP4, TRIP6, TRMT1, TRMT2A, TRMT2B, TRMT6, TRMT61A, TRMT61B, TRNT1, TRPM7, TRUB2, TSC1,
TSC2, TSC22D4, TSLIG3C, TSN, TSNARE1, TSPAN3, TSR2, TTC13, TTC28-AS1, TTC3, TTC33, TTC4, TTLL11, TTLL4, TUBGCP3, TUFM, TXLNA, TXLNG, TXNDC12, TXNIP, TXNL1, TXNRD3, TYW1, U2AF1, U2AF2,
U2SURP, UAP1L1, UBA3, UBA52, UBA6-DT, UBAP2L, UBE2A, UBE2B, UBE2D3, UBE2D4, UBE2G2, UBE2H, UBE2K, UBE2S, UBE2V1, UBE2W, UBE3D, UBE4A, UBE4B, UBFD1, UBOX5, UBXN1, UBXN6, UCHL5, UCK2,
UCKL1, UFD1, UFSP2, UHRF2, UIMC1, ULK3, ULK4, UMPS, UNC50, UNC79, UNC93B1, UNK, UPF2, UPF3B, UPRT, UQCR11, UQCRFS1, UQCRQ, URB1, URB2, URGCP, URM1, UROD, UROS, USF2,
USO1, USP14, USP15, USP2, USP20, USP32, USP36, USP37, USP5, USP6NL, USPL1, UTP11, UTP15, UTP18, UTP20, UTP23, UTP25, UTP3, UTP4, UTP6, UVRAG, UVSSA, VAC14, VAPA, VGF,
VGLL4, VIPR1, VMA12, VMA21, VMA22, VMP1, VPS11, VPS13C, VPS16, VPS18, VPS26A, VPS26C, VPS33A, VPS35, VPS37B, VPS37C, VPS41, VPS4B, VPS50, VPS53, VPS72, VPS8, VRK3, WASHC2A, WASHC2C,
WASHC2EP, WASHC4, WASHC5, WASL, WBP1, WBP2, WBP2NL, WDFY1, WDHD1, WDR11, WDR17, WDR18, WDR19, WDR3, WDR33, WDR43, WDR45B, WDR6, WDR7, WDR75, WDR77, WDR90, WDSUB1, WDTC1, WEE1,
WLS, WNT10A, WRNIP1, WSB1, WSB2, WWP2, XBP1, XKR9, XPC, XPNPEP1, XPO1, XPO4, XPO5, XRCC2, XRCC3, XRN2, XRRA1, XYLB, YAF2, YAP1, YBX1, YBX2, YIF1A, YIPF2, YIPF3,
YIPF5, YKT6, YPEL5, YTHDC1, YTHDC2, YTHDF1, YWHAB, YWHAE, ZBED3, ZBTB2, ZBTB21, ZBTB24, ZBTB25, ZBTB26, ZBTB37, ZBTB40, ZBTB49, ZC3H11A, ZC3H12A, ZC3HAV1L, ZCCHC3, ZDHHC13, ZDHHC17, ZDHHC3, ZDHHC4,
ZER1, ZFAND6, ZFAS1, ZFP82, ZFR, ZFYVE1, ZFYVE26, ZHX2, ZIC1, ZIC3, ZKSCAN5, ZMAT3, ZMYM6, ZMYND12, ZNF12, ZNF132, ZNF169, ZNF17, ZNF181, ZNF195, ZNF202, ZNF207, ZNF212, ZNF221, ZNF23,
ZNF253, ZNF256, ZNF26, ZNF280C, ZNF283, ZNF286A, ZNF292, ZNF322, ZNF324, ZNF326, ZNF331, ZNF354A, ZNF354B, ZNF367, ZNF394, ZNF408, ZNF419, ZNF438, ZNF473, ZNF484, ZNF485, ZNF507, ZNF512, ZNF513, ZNF526,
ZNF549, ZNF551, ZNF552, ZNF554, ZNF565, ZNF587, ZNF593, ZNF621, ZNF706, ZNF737, ZNF749, ZNF766, ZNF767P, ZNF771, ZNF775, ZNF778, ZNF783, ZNF785, ZNF786, ZNF789, ZNF79, ZNF799, ZNF814, ZNF815P, ZNF84,
ZNF844, ZNF90, ZNF92, ZNFX1, ZNHIT6, ZP3, ZSCAN12, ZSCAN2, ZSCAN9, ZSWIM7, ZSWIM8

Experiment (factor, cell type, genome): USF1 SKNSH HG19
